Organism: Homo sapiens
Source: ChEA3 tissue library, skin
Content: genes co-expressed with the factor in samples of this tissue

Co-expressed genes (300):
LAPTM4A SH3D19 RP11-452N17.1 RAI2 PDCD4 GAS1 RAB1A PCDHB4 ARNT RERGL KMT2E UBE4B RAB6A PCMTD1 TRA2A MRFAP1L1 LSM14A AFF1 AXIN2 CD9 R3HDM2 NPTN SASH1 UBE2E2 GAL3ST4
HIPK1 TSGA10 CDC37L1 SETBP1 NPY1R CCL14 ULK2 APCDD1 RP11-569G9.7 TOB2 SIAH1 GABARAPL2 GLCCI1 YPEL2 SPRY1 NAP1L2 PEX11B DLG5 CCDC152 ZC2HC1A P2RY1 TUSC1 PELI2 EGR3 GTF2IP1
CCL15-CCL14 YTHDC1 H3-3A RAB40B MAT2B CD1A REST CLDN8 OTUD1 BPIFC TFAP2C MKRN1 GCH1 MAP4K5 NPNT NFIA GJA1 SPAG16 TJP1 ISOC1 CD1E MYLK4 LEPR FGFR2 HUNK
CCDC6 ZFAND6 HECA CYYR1 SSPN PPP6C SMIM14 RAB14 RTN3 FOXQ1 ZBTB4 CTD-2290C23.1 PHYHIPL CNTD1 LDLRAD3 CLEC2A CH507-9B2.9 MTMR11 RALA PPP1R2 TNFRSF19 PPM1B TSPAN8 ANKRD46 SMARCA2
MMD MRTFB PCDHB10 ID4 ZNF273 CTD-2287O16.1 MEAF6 PSMD5 LMBRD1 PPP3CB CLINT1 OARD1 BTC TMPRSS11GP NFIB CA13 PREPL SLC22A3 BICRAL RP1-278E11.3 IKZF5 PRRC1 ABI1 AFTPH HLF
BCL11B WASF3 VANGL2 SLC22A5 ARHGAP12 MYB BCL6 ARHGEF35 YTHDF1 ZNF418 USP6 SRRM1 MAF FAM153A LVRN RAB3D P2RY14 AC025335.1 PLAGL1 ZBTB18 AUTS2 SLITRK2 AC002310.17 ANGPTL5 TET3
PGRMC2 MBIP DLG2 SH3BP2 HEY2 PANK1 BCL11A XG CLCN3 RPL23 OTUD7A ZBTB43 ZNF677 GIPC2 IRF2BP2 RP11-35D5.4 TSPAN13 UBE2B AADACL2 AC005251.3 CREB5 YTHDF2 CLCN4 EBF1 NCCRP1
OCLN RP11-511I11.1 CREBBP PTGDR CILK1 ZNF711 MAMDC2 LDB2 RAB28 GRHL2 TNFRSF13C TULP4 GRIP1 PRDM2 TRIT1 NACA4P GATM PIK3C2B MBTD1 POLR2M MANSC1 GNAI1 RCOR3 FOXN3 TRAPPC6B
EIF4E3 CPEB3 JMY SMPDL3A PTGFR WIF1 CLDN23 RP11-213G2.3 NEBL GLTP SRGAP2C TGFBR3 GOLPH3L XK ZNF548 KDM2B KCTD16 REEP1 RTN1 RABL2A ACADL ZC3H11A KRT77 STK24 SAV1
PJA2 GOLPH3 THBS2 GCA MYLIP TPRG1 HAL FAM135A ACBD3 SLC49A4 MAOB C11orf71 CHPT1 FIBIN ANKRD62P1 VPS26A CLDND1 CD164 OR7E28P CDX4 IQANK1 ITM2A AK4 PPP1R14C RETREG1
FAM13C ENDOU RMND5A TSPYL5 CLPX RFFL ATF1 NDUFA5 MTATP6P26 MYO6 PPARGC1A MAN1C1 NCOA3 CHSY1 PPP4R3A NMNAT3 TMEM50A POLI BRWD3 PLCZ1 PCDHB14 KLRF2 SLC28A3 SLC15A1 NEIL2
N4BP2L1 KLHDC2 SHOC2 RWDD3 MTND4P11 BRD3OS NCOA2 KL PPIG THAP1 AL928654.7 IRF2BPL ALG13 ZNF550 LHFPL6 L3MBTL4 LRRC1 IER3IP1 SRSF2 RWDD4 NPM1P41 GFRA1 RNF149 MAFB FRS2

Transcription factor: ZHX2 (zinc fingers and homeoboxes 2)
